Organism: Schizosaccharomyces pombe
Source: Gene Ontology annotations
Aspect: molecular function
Evidence codes: EXP inferred from experiment; IBA biological aspect of ancestor; IDA direct assay; IEA electronic annotation; IMP mutant phenotype

Genes annotated directly (1):
- gpt1 (UDP-glucose--glycoprotein glucosyltransferase Gpt1): enables, IDA PMID:10198054; EXP PMID:27587357; IDA (part of N-glycan processing) PMID:7982990; IMP (part of N-glycan processing) PMID:8631292; 2 more

GO term: UDP-glucose:glycoprotein glucosyltransferase activity
Catalysis of the addition of UDP-glucose on to asparagine-linked (N-linked) oligosaccharides of the form Man7-9GlcNAc2 on incorrectly folded glycoproteins.
Identifier: GO:0003980
Synonyms: UGGT activity
Parent terms: is a UDP-glucosyltransferase activity
